Relations of Saccharomyces cerevisiae SPG1 in curated interaction databases, through Pathway Commons

SPG1 interacts with NAB2 (BioGRID) [PMID 19840948].